Nonsyndromic Trigonocephaly
Mus musculus, Rat Genome Database disease ontology annotations

Identifier: DOID:9007261
Synonyms: metopic craniosynostosis
Parent terms: is a craniosynostosis
Child terms with annotated genes: Trigonocephaly 2 (1); Trigonocephaly 1 (1)
Evidence codes: IAGP association of genotype and phenotype; ISO sequence orthology

Genes annotated directly (1):
- Frem1 (Fras1 related extracellular matrix protein 1): IAGP PMID:21931569; ISO PMID:21931569

Further genes annotated to more specific terms (1):
Fgfr1
